Organism: Mus musculus
Source: miEAA, miRTarBase mature

microRNAs (11):
mmu-miR-1192, mmu-miR-1195, mmu-miR-3089-5p, mmu-miR-3970, mmu-miR-466d-5p, mmu-miR-466i-5p, mmu-miR-466k, mmu-miR-466l-5p, mmu-miR-495-3p, mmu-miR-546, mmu-miR-802-5p

microRNA set: Krt222
